# LINC01661

Organism: Homo sapiens
Source: Enrichr library lncHUB lncRNA Co-Expression
Set type: genes whose expression correlates most with the named gene across public RNA-seq samples
Resource: https://amp.pharm.mssm.edu/lnchub/

Genes (100):
NWD1 PICK1 ABCC4 OR8K1 CHRM1 SLC45A3 ACP3 NEDD4L TRPM8 TRIM68 TAS2R39 C20orf173 DEFB116 NKX3-1 FAM236C DMXL1 PRAMEF18 TMPRSS2 PAOX KIAA1210 ZNF589 OR52R1 OR6Q1 EVX2 HOXB13
ZIM3 OR51F2 TBL1Y SLC2A12 ARHGAP6 ZNF613 POTEM OR51V1 OR52I2 SIM2 TBPL1 LENG9 RCAN3 CHD3 POTEH OR4D11 ADAM30 OR8H2 SLC30A4 ALDH1A3 SMS FAM174B OR52B2 OR1A2 OR5P3
OR52B6 OR8H1 OR4D9 OR11H12 OR52I1 NLRP8 POTEG CHRNA2 SLC14A1 RAB3B HOXA13 SYTL1 OR11H1 ZFHX3 ELK4 KLK3 PNPLA7 TAS2R7 OR4C5 OR11H2 STEAP2 SLC26A5 DHRS7 CPNE4 OR5P2
OR51A7 GLB1L3 KRTAP6-3 OR51T1 ADPRM SPDEF CDR1 H2AJ LMAN1L SLC36A3 FAM3B OR51S1 TRPM4 PDE11A KLK4 TRPV6 NCAPD3 USP9Y OR52A1 NANS FAAH ZNF350 IL36B ANO7 ZNF483
